Organism: Homo sapiens
Source: Enrichr library Allen Brain Atlas 10x scRNA 2021
Set type: marker genes of a cell type
Resource: https://portal.brain-map.org/

Up-regulated or higher (16):
- CMAHP (cytidine monophospho-N-acetylneuraminic acid hydroxylase, pseudogene)
- CNRIP1 (cannabinoid receptor interacting protein 1)
- SLC20A1 (solute carrier family 20 member 1)
- OTOGL (otogelin like)
- HPCA (hippocalcin)
- HNMT (histamine N-methyltransferase)
- LRP2BP (LRP2 binding protein)
- PYDC2-AS1 (PYDC2 antisense RNA 1)
- PFKP (phosphofructokinase, platelet)
- LOC105377785 (uncharacterized LOC105377785)
- LOC105379057
- ITPK1 (inositol-tetrakisphosphate 1-kinase)
- NEK11 (NIMA related kinase 11)
- DISP1 (dispatched RND transporter family member 1)
- DAPK2 (death associated protein kinase 2)
- STARD4 (StAR related lipid transfer domain containing 4)

Down-regulated or lower (38):
ABLIM1, ANO4, CDH9, DAB1, DCX, DGKB, DSCAML1, ENAH, EPHA5, ERBIN, GALNT13, GARNL3, GPR155, IL1RAPL1, KIAA1217, MAPK4, NETO2, NFIB, NPAS3, NRG2, PITPNC1, PLPPR4, PLPPR5, PRKCA, PROX1,
PTPRG, PTPRM, RCAN2, RGS7BP, ROBO2, SGCZ, SH3GL3, SHTN1, SIDT1, TCF12, TIMP2, TMEM108, WWC2

Gene set: Human Exc L3 RORB OTOGL
